Relations of Homo sapiens XPO6 in curated interaction databases, through Pathway Commons

XPO6 interacts with ACTA1 (BioGRID) [PMID 14592989]; ARSF (BioGRID) [PMID 33961781]; ATP2B4 (BioGRID) [PMID 35271311]; AVPR2 (BioGRID) [PMID 33961781]; BRF2 (IntAct/BioGRID) [PMID 17353931]; BTNL9 (BioGRID) [PMID 33961781]; C3orf18 (BioGRID) [PMID 33961781]; C5AR1 (BioGRID) [PMID 33961781]; CA14 (IntAct/BioGRID) [PMID 26186194, 28514442, 33961781]; CACNG6 (BioGRID) [PMID 33961781]; CD274 (IntAct/BioGRID) [PMID 26186194, 28514442, 33961781]; CD40 (BioGRID) [PMID 33961781]; CD83 (IntAct/BioGRID) [PMID 28514442, 33961781]; CHRM4 (IntAct/BioGRID) [PMID 28514442, 33961781]; COMTD1 (BioGRID) [PMID 33961781]; CSTF1 (BioGRID) [PMID 26344197]; CYB5B (BioGRID) [PMID 33961781]; DCUN1D1 (BioGRID) [PMID 26344197]; DIAPH1 (BioGRID) [PMID 14592989]; DNAAF5 (BioGRID) [PMID 26344197]; EFNA4 (BioGRID) [PMID 33961781]; EFNB1 (BioGRID) [PMID 33961781]; EGFR (BioGRID) [PMID 23956138]; ENAH (BioGRID) [PMID 14592989]; FAM234A (BioGRID) [PMID 33961781].
XPO6 interacts with FCGRT (IntAct/BioGRID) [PMID 28514442, 33961781]; FPR1 (BioGRID) [PMID 33961781]; FPR2 (IntAct/BioGRID) [PMID 28514442, 33961781]; FXYD3 (BioGRID) [PMID 33961781]; GPR17 (BioGRID) [PMID 33961781]; GPR182 (BioGRID) [PMID 33961781]; GPRC5D (BioGRID) [PMID 33961781]; GSK3B (IntAct/BioGRID) [PMID 17353931]; GYPA (BioGRID) [PMID 33961781]; H2AP (BioGRID) [PMID 33961781]; HCST (BioGRID) [PMID 33961781]; ILVBL (IntAct/BioGRID) [PMID 28514442, 33961781]; KIR2DL4 (BioGRID) [PMID 33961781]; LMBR1L (BioGRID) [PMID 31073040]; LYPD3 (IntAct/BioGRID) [PMID 26186194, 28514442, 33961781]; MAPK1 (BioGRID) [PMID 26344197]; MAPT (IntAct) [PMID 35063084]; MLST8 (IntAct/BioGRID) [PMID 27173435]; MTOR (IntAct/BioGRID) [PMID 27173435]; NCR3LG1 (IntAct/BioGRID) [PMID 28514442, 33961781]; NPTN (BioGRID) [PMID 33961781]; NPY2R (IntAct/BioGRID) [PMID 28514442]; NUP62 (IntAct/BioGRID) [PMID 16189514, 21516116, 25416956, 29892012]; OCIAD1 (BioGRID) [PMID 33961781]; OPALIN (BioGRID) [PMID 33961781].
XPO6 interacts with OPRM1 (IntAct/BioGRID) [PMID 28514442, 33961781]; P2RY10 (BioGRID) [PMID 33961781]; PES1 (BioGRID) [PMID 35271311]; PFKM (BioGRID) [PMID 26344197]; PFN1 (BioGRID) [PMID 14592989]; PLEKHA4 (BioGRID) [PMID 31091453]; PPP2R5D (BioGRID) [PMID 26344197]; PTPRA (BioGRID) [PMID 27432908]; PTPRN (BioGRID) [PMID 27432908]; PVR (IntAct/BioGRID) [PMID 28514442, 33961781]; RAN (BioGRID) [PMID 14592989]; RANBP17 (BioGRID) [PMID 22939629]; RASSF1 (IntAct/BioGRID) [PMID 24366813]; RUSF1 (BioGRID) [PMID 33961781]; SCN2B (IntAct/BioGRID) [PMID 26186194, 28514442, 33961781]; SEC62 (BioGRID) [PMID 33961781]; SIGLECL1 (IntAct/BioGRID) [PMID 28514442, 33961781]; SLC27A2 (BioGRID) [PMID 33961781]; SMAD3 (BioGRID) [PMID 19917253]; SNW1 (IntAct/BioGRID) [PMID 20467437]; STK4 (IntAct/BioGRID) [PMID 24366813]; TACSTD2 (BioGRID) [PMID 33961781]; TGOLN2 (BioGRID) [PMID 35696571]; THADA (IntAct/BioGRID) [PMID 27173435]; TOP3B (BioGRID) [PMID 35748872].
XPO6 interacts with TPST2 (BioGRID) [PMID 33961781]; TRIM25 (BioGRID) [PMID 29117863]; TRIM67 (BioGRID) [PMID 36215168]; UBXN6 (BioGRID) [PMID 22939629]; VASP (BioGRID) [PMID 14592989]; VIPR1 (IntAct/BioGRID) [PMID 28514442, 33961781]; VPS39 (BioGRID) [PMID 22939629]; VSIG2 (IntAct/BioGRID) [PMID 26186194, 28514442, 33961781]; ZMAT2 (BioGRID) [PMID 33961781, 35271311].